# RNA polymerase I transcription regulatory region sequence-specific DNA binding

Organism: Nakaseomyces glabratus CBS 138
Source: Gene Ontology annotations
Aspect: molecular function
Evidence codes: IEA electronic annotation

Binding to a specific sequence of DNA that is part of a regulatory region that controls the transcription of a gene or cistron by RNA polymerase I.

Genes annotated directly (1):
- CAGL0B03553g: enables, IEA

Further genes annotated to more specific terms (1):
- CAGL0J11792g

Identifier: GO:0001163
Parent terms: is a transcription cis-regulatory region binding
Child terms with annotated genes: RNA polymerase I core promoter sequence-specific DNA binding (1)
